# regulation of activin receptor signaling pathway

Organism: Mus musculus
Source: Gene Ontology annotations
Aspect: biological process
Evidence codes: IMP mutant phenotype; ISO sequence orthology

Any process that modulates the frequency, rate or extent of the activity of any activin receptor signaling pathway.

Genes annotated directly (2):
- Men1 (multiple endocrine neoplasia 1): involved in, ISO
- Fgf10 (fibroblast growth factor 10): acts upstream of or within, IMP PMID:15958512

Further genes annotated to more specific terms (25):
Ski, Inha, Acvr1, Acvr1b, Dact2, Dand5, Synj2bp, Fst, Smad6, Acvr2b, Fgf9, Acvr2a, Magi2, Igsf1, Csnk2b, Dmrt1, Lemd3, Smurf1, Inhba, Cer1, Fstl3, Mir210, Lefty1, Smad7, Zc3h3

Identifier: GO:0032925
Synonyms: regulation of activin receptor signalling pathway
Parent terms: is a regulation of transmembrane receptor protein serine/threonine kinase signaling pathway
Regulates: regulates activin receptor signaling pathway
Child terms with annotated genes: negative regulation of activin receptor signaling pathway (18); positive regulation of activin receptor signaling pathway (7); regulation of nodal signaling pathway (5)
